GO term: negative regulation of cell proliferation involved in contact inhibition
Species: Homo sapiens
Database: Gene Ontology annotations
Description: Any process that stops, prevents or reduces the rate or extent of cell proliferation in response to cell density.
Identifier: GO:0060244
Parent terms: is a negative regulation of cell population proliferation; part of contact inhibition
Aspect: biological process
Evidence codes: IEA electronic annotation; IMP mutant phenotype; ISS sequence or structural similarity

Genes annotated directly (2):
- PAK1 (p21 (RAC1) activated kinase 1): involved in, IMP PMID:12912914
- FAP (fibroblast activation protein alpha): involved in, ISS; IEA
